Enterocytes, Gut
Homo sapiens, singleCellBase

Papers: High-Resolution mRNA and Secretome Atlas of Human Enteroendocrine Cells
Tissue: Gut

Markers, PMID 32407674 (1):
FABP1
